Organism: Gallus gallus
Source: Gene Ontology annotations
Aspect: biological process
Evidence codes: TAS traceable author statement

Genes annotated directly (1):
- IL8L2 (interleukin 8 like 2): involved in, TAS PMID:16430960

Further genes annotated to more specific terms (5):
- JAK2 (Janus kinase 2)
- C1QA (complement C1q A chain)
- INFG (interferon gamma)
- CLU (clusterin)
- APP (amyloid beta precursor protein)

GO term: leukocyte activation involved in inflammatory response
A change in the morphology or behavior of a leukocyte resulting from exposure to an activating factor such as a cellular or soluble ligand, leading to the initiation or perpetuation of an inflammatory response.
Identifier: GO:0002269
Parent terms: is a leukocyte activation; part of inflammatory response
Child terms with annotated genes: microglial cell activation (5)
